ganglioside GM1 binding
Sus scrofa, Gene Ontology annotations

Binding to ganglioside GM1.

Identifier: GO:1905573
Parent terms: is a carboxylic acid binding; is a ganglioside binding
Aspect: molecular function
Evidence codes: IBA biological aspect of ancestor; IEA electronic annotation

Genes annotated directly (3):
- EPDR1 (ependymin related 1): enables, IEA
- PSAP (prosaposin): enables, IEA
- RTN4R (reticulon 4 receptor): enables, IBA; IEA
